Chromosome 19 trisomy 19q
Homo sapiens, Enrichr library Rare Diseases AutoRIF ARCHS4 Predictions

Set type: genes associated with a disease
Resource: https://amp.pharm.mssm.edu/geneshot/

Genes (200):
ABCA2, ABR, ADAM11, ADGRB2, ADGRL1, ADORA1, AGAP2, AGAP3, AIFM3, AK5, ANKRD24, APLP1, ARHGEF25, ARHGEF4, ASPNAT, ATP1A3, ATP2B2, ATP2B3, B3GAT1, BRSK1, BSN, CA11, CABP1, CACNG7, CADM3,
CALM1, CALM3, CALY, CAMK2A, CAMK2B, CAMK2N1, CAMKK2, CASKIN1, CCK, CDK5R2, CEND1, CHD5, CHRM1, CLIP3, CLSTN3, CPLX1, CPLX2, CPNE6, DDN, DIRAS1, DIRAS2, DLG4, DLGAP1, DNAJB2, DNAJC6,
DNM1, DOCK3, DYNLL2, EPB41L1, FAIM2, FAM131B, FAM163B, FBXL16, FBXO41, FEM1A, GABBR1, GABBR2, GABRA1, GABRA4, GABRD, GABRG2, GALNT17, GAS7, GDI1, GNAO1, GPRC5B, GRIN1, GRIN2A, HAPLN4, HCN2,
HPCA, HPCAL4, IDS, IGSF8, IQSEC3, ITPK1, JPH3, KCNA2, KCNC1, KCNC3, KCNF1, KCNH3, KCNJ4, KCNJ9, KCNQ2, KCNS1, KCNT1, KIAA0513, KIF1A, KIF3C, KIF5A, KLC2, KNDC1, LGI3, LMTK3,
LYNX1, MAP1A, MAP3K10, MAPK8IP1, MAPK8IP2, MAPRE3, MGAT5B, MTURN, NAPB, NCDN, NCS1, NDFIP1, NDRG2, NDRG4, NGEF, NPTX1, NPTXR, NRGN, NRXN2, NYAP1, OLFM1, PACSIN1, PALM, PAQR6, PDZD4,
PHF24, PHYHIP, PIANP, PIP5K1C, PLEKHB1, PLEKHM2, PNMA8B, PPFIA3, PPP2R2C, PPP3R1, PRKAR1B, PRKCG, PRRT1, PRRT2, PSD, RAB3A, RAB6B, RAPGEF4, RASGRF1, RBFOX1, RIMS3, RP5-1187M17.10, RPH3A, RUNDC3A, SCAMP5,
SCN1B, SCN2B, SEPTIN4, SEPTIN5, SIRPA, SLC12A5, SLC17A7, SLC1A2, SLC22A17, SLC25A23, SLC6A17, SLC6A7, SLC8A2, SNAP25, SNAP91, SNCB, SNPH, SPTAN1, SPTBN4, SRCIN1, STMN3, STX1A, STX1B, STXBP1, SULT4A1,
SV2A, SV2B, SYN1, SYN2, SYNGR1, SYNPR, SYP, SYT1, TEF, THRA, TMEM151A, TMEM151B, TMEM235, TMEM59L, TMOD2, TOLLIP, TPPP, TTL, TUBB4A, UNC13A, UNC5A, VAMP2, VSNL1, YWHAG, YWHAH
